GO term: GTP biosynthetic process
Species: Macaca mulatta
Database: Gene Ontology annotations
Description: The chemical reactions and pathways resulting in the formation of GTP, guanosine triphosphate.
Identifier: GO:0006183
Synonyms: GTP anabolism; GTP biosynthesis; GTP formation; GTP synthesis
Parent terms: is a nucleoside triphosphate biosynthetic process; is a purine ribonucleotide biosynthetic process; is a purine ribonucleoside triphosphate biosynthetic process; is a GTP metabolic process
Aspect: biological process
Evidence codes: IBA biological aspect of ancestor; IEA electronic annotation

Genes annotated directly (3):
- IMPDH1 (inosine monophosphate dehydrogenase 1): involved in, IBA
- IMPDH2 (inosine monophosphate dehydrogenase 2): involved in, IBA; IEA
- LOC698764 (inosine-5'-monophosphate dehydrogenase 1): involved in, IBA

Genes annotated directly: involved in, IEA (9):
- NME5 (NME/NM23 family member 5)
- NME2 (NME/NM23 nucleoside diphosphate kinase 2)
- NME9 (NME/NM23 family member 9)
- NME3 (NME/NM23 nucleoside diphosphate kinase 3)
- NME1 (NME/NM23 nucleoside diphosphate kinase 1)
- NME4 (NME/NM23 nucleoside diphosphate kinase 4)
- DECR2 (2,4-dienoyl-CoA reductase 2)
- NME6 (NME/NM23 nucleoside diphosphate kinase 6)
- NME7 (NME/NM23 family member 7)
